post-spliceosomal complex
Aspergillus nidulans FGSC A4, Gene Ontology annotations

A spliceosomal complex that is formed following the second splicing event and contains the spliced product, the excised intron, and three snRNPs, including U5.

Identifier: GO:0071020
Parent terms: is a spliceosomal complex
Child terms with annotated genes: U2-type post-spliceosomal complex (2)
Aspect: cellular component
Evidence codes: IBA biological aspect of ancestor

Genes annotated directly (1):
- isy1: part of, IBA

Further genes annotated to more specific terms (2):
ANIA_00632, ANIA_04721
